Disease: Clinodactyly
Species: Homo sapiens
Database: DisGeNET, all sources
UMLS: C4551485
Class: Congenital Abnormality

Score 0.3 or more (4):
TFAP2B, ABL1, TFAP2A, TBX22

Score 0.1 to 0.3 (138):
ALX3, ATR, ATRX, BRCA1, BRAF, CDC6, CDC42, CDH1, COL2A1, CSNK2A1, DDX11, DVL1, DVL3, EZH2, BPTF, GPC4, FGD1, GCK, GJA1, GJB2, IGF1, IGF1R, INS, PDX1, SNHG14,
KCNJ11, LMNA, LRP6, SMAD4, NDN, ROR2, PAH, PAX3, PIK3R1, POLE, POR, MAP2K1, PTPN11, DPF2, RPL10, RPS6KA3, SNRPN, SOX4, SOX5, SOX11, SSR4, ABCC8, TCF4, TNNT3, TRIO,
WNT5A, WNT7A, MKRN3, PCGF2, RBM10, KDM5C, SMC1A, NAA10, OFD1, CDK10, CDK13, DCHS1, CACNA1G, HERC2, RAB11B, NOG, TRIP12, PIGL, PUM1, CEP57, MED12, HUWE1, MKRN3-AS1, ALG3, CD96,
SF3B4, IRX5, SLC35A1, COLEC10, STAMBP, MAN1B1, PUF60, CHSY1, SPART, MED13L, CLCF1, NPAP1, POC1A, SIN3A, NSMF, TCTN3, KIFBP, PHGDH, INTU, PGAP2, CCDC22, ANKRD11, NIN, POMP, MAGEL2,
BCOR, NCAPG2, MKS1, PHIP, SLC29A3, PIGV, IFT122, ERMARD, KLHL7, KIF15, NUP107, SNX14, WDR35, TRPV4, PIEZO2, XYLT1, NXN, CPLANE1, BCL2L14, FAT4, FBXO11, ITCH, SPRTN, BLTP1, TRAF7,
PIGO, PIGY, G6PC3, PGAP3, PWAR1, ESCO2, ARID2, PIGW, SNORD115-1, HEPHL1, KIF7, PWRN1, SNORD116-1

Score below 0.1, mostly text-mined (6):
- FGFR2 (fibroblast growth factor receptor 2)
- IGF2 (insulin like growth factor 2)
- KCNJ2 (potassium inwardly rectifying channel subfamily J member 2)
- TGDS (TDP-glucose 4,6-dehydratase)
- PHF6 (PHD finger protein 6)
- WDR20 (WD repeat domain 20)
